Set: TG(20:3n6/18:1(9Z)/o-18:0)
Species: Homo sapiens
Database: Harmonizome dataset HMDB Metabolites of Enzymes
Link: http://www.hmdb.ca/metabolites/HMDB53784
Set type: metabolite
Association: protein-metabolite associations by manual literature curation
Measurement: association by literature curation

Genes (34):
APOE, CEL, PNLIP, CPT1B, MOGAT1, DGAT2, CETP, CPT1A, LPL, MOGAT3, P4HB, PNLIPRP1, MTTP, CES1, PNPLA3, LIPF, DGAT1, LIPC, LIPA, PNPLA4, LIPE, CPT2, PLB1, LIPG, APOA4,
APOA1, MGLL, APOB, APOA5, CD36, MOGAT2, SLC27A1, APOC3, PNLIPRP2
